Organism: Mus musculus
Source: CellMarker 2.0
Tissue: Brain
Condition: Glioblastoma

Marker genes (4):
- vimentin: experiment (PMID 30967630)
- CHI3L: experiment (PMID 30967630)
- YKL40: experiment (PMID 30967630)
- Cd44 (CD44 antigen): experiment (PMID 30967630)

Cell type: Mesenchymal cell, Brain, Glioblastoma
Cell Ontology: CL:0008019
Papers: Pathogenic mutations in neurofibromin identifies a leucine-rich domain regulating glioma cell invasiveness. Oncogene 2019 (PMID 30967630)
